Organism: Homo sapiens
Source: DisGeNET, all sources
Class: Neoplastic Process

Score 0.3 or more (1):
- STAT3 (signal transducer and activator of transcription 3)

Score below 0.1, mostly text-mined (16):
NCAM1, FCGR3A, FCGR3B, AKT1, PTK2B, GEM, GZMB, KIR3DL1, KLRD1, SOAT1, STAT1, STAT5B, TNFAIP3, TSC22D1, SPHK1, B3GAT1

Disease: Chronic Lymphoproliferative Disorder of NK-Cells
UMLS: C1512709
